# PMC4060771-170289.f1.pdf-216-PINK1 PINK1

Organism: Homo sapiens
Source: Enrichr library Rummagene kinases
Set type: gene sets mined from supplementary tables of open-access papers
Resource: https://rummagene.com/

Genes (47):
GDF15, GSAP, PIP5K1A, PIP5K1B, PIP5K1C, PIPOX, PIR, PITPNB, PITPNC1, PITPNM2, PITPNM3, PITX2, PIWIL1, PIWIL4, PKD1, PKD1L3, PKD2, PKDCC, PKHD1L1, PKIA, PKIG, PKLR, PKM, PKN1, PKN2,
PKNOX1, PKNOX2, PKP1, PKP2, PKP4, PLA1A, PLA2G12B, PLA2G2A, PLA2G2D, PLA2G2E, PLA2G3, PLA2G6, PLA2G7, PLA2R1, PLAC1, PLAGL2, PLAT, PLBD1, PLCB4, PLCD1, PLCG2, TINCR

Study: PMC4060771
